peptide:proton symporter activity
Homo sapiens, Harmonizome dataset GO Molecular Function Annotations 2023

Catalysis of the transfer of a solute or solutes from one side of a membrane to the other according to the reaction: peptide(out) + H+(out) = peptide(in) + H+(in). Catalysis of the transfer of a peptide from one side of a membrane to the other, up its concentration gradient. The transporter binds the solute and undergoes a series of conformational changes. Transport works equally well in either direction and is driven by hydrogen ion movement. (Gene Ontology, GO_0015333)

Link: http://amigo.geneontology.org/amigo/term/GO:0015333
Set type: molecular function
Association: gene-molecular function associations from curated gene annotations
Measurement: association by literature curation

Genes (4):
- SLC15A1 (solute carrier family 15 member 1)
- SLC15A2 (solute carrier family 15 member 2)
- SLC15A3 (solute carrier family 15 member 3)
- SLC15A4 (solute carrier family 15 member 4)
